Organism: Mus musculus
Source: miEAA, miRTarBase mature

microRNAs (5):
- mmu-miR-16-5p
- mmu-miR-466d-5p
- mmu-miR-466i-5p
- mmu-miR-466k
- mmu-miR-466l-5p

microRNA set: Cd274
